Organism: Homo sapiens
Source: Harmonizome dataset GO Biological Process Annotations
Set type: biological process
Association: gene-biological process associations from curated gene annotations
Measurement: association by literature curation

Genes (18):
- PPP2R5A (protein phosphatase 2 regulatory subunit B'alpha)
- CSK (C-terminal Src kinase)
- CLTC (clathrin heavy chain)
- PID1 (phosphotyrosine interaction domain containing 1)
- AP2M1 (adaptor related protein complex 2 subunit mu 1)
- RHOQ (ras homolog family member Q)
- DAB2 (DAB adaptor protein 2)
- LRRC15 (leucine rich repeat containing 15)
- LYPLA1 (lysophospholipase 1)
- TMBIM1 (transmembrane BAX inhibitor motif containing 1)
- PPFIA1 (PPFI scaffold protein A1)
- GOPC (golgi associated PDZ and coiled-coil motif containing)
- TMEM59 (transmembrane protein 59)
- LYPLAL1 (lysophospholipase like 1)
- LZTFL1 (leucine zipper transcription factor like 1)
- NUMB (NUMB endocytic adaptor protein)
- PKDCC (protein kinase domain containing, cytoplasmic)
- BCL2L1 (BCL2 like 1)

Set: negative regulation of protein localization to plasma membrane
Any process that stops, prevents or reduces the frequency, rate or extent of protein localization to plasma membrane. (Gene Ontology, GO_1903077)
Link: http://amigo.geneontology.org/amigo/term/GO:1903077
